Organism: Homo sapiens
Source: Enrichr library PFOCR Pathways 2023
Set type: genes read from a pathway figure of a published paper
Resource: https://pfocr.wikipathways.org/

Genes (12):
SMAD4, SMAD1, KIT, SMAD2, SMAD6, PTEN, MDM2, SMAD7, SMAD3, SMAD5, MTOR, CDC42

Gene set: PMC4836462 F5
Study: PMC4836462
